Organism: Mus musculus
Source: miEAA, NPInter mature

microRNAs (3):
- mmu-miR-7a-1-3p
- mmu-miR-494-3p
- mmu-miR-706

microRNA set: Dhx33
